GO term: regulation of intracellular signal transduction
Species: Rattus norvegicus
Database: Gene Ontology annotations
Description: Any process that modulates the frequency, rate or extent of intracellular signal transduction.
Identifier: GO:1902531
Synonyms: regulation of intracellular signaling cascade; regulation of intracellular signaling chain
Parent terms: is a regulation of signal transduction
Regulates: regulates intracellular signal transduction
Child terms with annotated genes: regulation of thyroid hormone receptor signaling pathway (7); regulation of TOR signaling (170); regulation of intracellular steroid hormone receptor signaling pathway (91); regulation of hippo signaling (43); regulation of peroxisome proliferator activated receptor signaling pathway (24); regulation of cytoplasmic pattern recognition receptor signaling pathway (156); regulation of canonical NF-kappaB signal transduction (308); regulation of MAPK cascade (728); regulation of retinoic acid receptor signaling pathway (15); regulation of calcium-mediated signaling (112); regulation of small GTPase mediated signal transduction (273); regulation of phosphatidylinositol 3-kinase/protein kinase B signal transduction (323); regulation of SMAD protein signal transduction (89); regulation of stress-activated protein kinase signaling cascade (48); regulation of vitamin D receptor signaling pathway (9); regulation of protein kinase C signaling (5); regulation of nitric oxide-cGMP mediated signal transduction (15); regulation of cAMP/PKA signal transduction (67); regulation of endoplasmic reticulum unfolded protein response (31); regulation of non-canonical NF-kappaB signal transduction (113); regulation of signal transduction by p53 class mediator (109); regulation of cell cycle checkpoint (38); regulation of hypoxia-inducible factor-1alpha signaling pathway (4); negative regulation of intracellular signal transduction (851); positive regulation of intracellular signal transduction (1231); regulation of SREBP signaling pathway (9); regulation of intrinsic apoptotic signaling pathway (217)
Aspect: biological process
Further genes annotated only to more specific terms: 2111
Evidence codes: IBA biological aspect of ancestor; IEA electronic annotation; IMP mutant phenotype; ISO sequence orthology; ISS sequence or structural similarity

Genes annotated directly (4):
- Ankrd54 (ankyrin repeat domain 54): acts upstream of or within, ISO | involved in, ISS; IBA
- Cacna1d (calcium voltage-gated channel subunit alpha1 D): involved in, IMP PMID:16706838
- Crk (CRK proto-oncogene, adaptor protein): involved in, IEA; ISO
- Cwh43 (cell wall biogenesis 43 C-terminal homolog): acts upstream of or within, ISO

Genes annotated directly: involved in, IEA (12):
Lrrk2, Rasgrp1, Nol3, Mapkapk5, Irs3, Ros1, Dok7, Dok4, Dok6, Mapkbp1, C1qtnf3, Tek

Genes annotated directly: involved in, IBA (13):
Dab2ip Nf1 Ppm1d Rasa1 Rasa2 Rasa3 Rasa4 Rasal1 Samsn1 Sash3 Syngap1 Tnfaip8l2 Tnfaip8l3
